# Severe hereditary factor VIII deficiency disease

Organism: Homo sapiens
Source: DisGeNET, all sources
Class: Disease or Syndrome

Score 0.3 or more (1):
- F8 (coagulation factor VIII)

Score 0.1 to 0.3 (1):
COX8A

Score below 0.1, mostly text-mined (35):
F9, VWF, BAX, CTLA4, F3, MTHFR, PROC, AK3, ABO, BTK, CGA, CPB2, F2, F5, F10, FCGR2A, HLA-DOA, HLA-DQA1, HLA-DRB1, HMOX1, IGH, LCT, MBL2, MSX2, MYC,
TBX1, TFPI, TGFB1, THBD, TNF, F8A1, EIF2AK1, BRCC3, F8A2, F8A3

UMLS: C0272322
